Organism: Homo sapiens
Source: DisGeNET, all sources
Class: Disease or Syndrome

Score 0.3 or more (11):
- TGM1 (transglutaminase 1)
- PNPLA1 (patatin like domain 1, omega-hydroxyceramide transacylase)
- ALOX12B (arachidonate 12-lipoxygenase, 12R type)
- ABCA12 (ATP binding cassette subfamily A member 12)
- NIPAL4 (NIPA like domain containing 4)
- ALOXE3 (arachidonate epidermal lipoxygenase 3)
- CYP4F22 (cytochrome P450 family 4 subfamily F member 22)
- LIPN (lipase family member N)
- CERS3 (ceramide synthase 3)
- SULT2B1 (sulfotransferase family 2B member 1)
- SDR9C7 (short chain dehydrogenase/reductase family 9C member 7)

Score 0.1 to 0.3 (10):
- GBA1 (glucosylceramidase beta 1)
- LORICRIN (loricrin cornified envelope precursor protein)
- SPINK5 (serine peptidase inhibitor Kazal type 5)
- ABHD5 (abhydrolase domain containing 5, lysophosphatidic acid acyltransferase)
- ERCC2 (ERCC excision repair 2, TFIIH core complex helicase subunit)
- ERCC3 (ERCC excision repair 3, TFIIH core complex helicase subunit)
- TARS1 (threonyl-tRNA synthetase 1)
- POMP (proteasome maturation protein)
- COG7 (component of oligomeric golgi complex 7)
- GTF2H5 (general transcription factor IIH subunit 5)

Score below 0.1, mostly text-mined (15):
ALDH3A2, STS, FLG, SLC27A4, BCL2, COL17A1, CST6, CYB5A, ELF3, GATA3, IL1A, LOX, SLC26A4, DMKN, CAPN12

Disease: Congenital Nonbullous Ichthyosiform Erythroderma
UMLS: C0079154
